Disease: hereditary spastic paraplegia 78
Species: Danio rerio
Database: Alliance of Genome Resources disease annotations
Description: A hereditary spastic paraplegia characterized predominantly by spasticity and muscle weakness of the lower limbs that has material basis in homozygous or compound heterozygous mutation in the ATP13A2 gene on chromosome 1p36.13.
Identifier: DOID:0112348
Synonyms: AUTOSOMAL RECESSIVE SPASTIC PARAPLEGIA TYPE 78; spastic paraplegia 78 autosomal recessive; SPG78
Parent terms: is a autosomal recessive disease; is a hereditary spastic paraplegia
Evidence codes: IEA electronic annotation

Associated genes (1):
- atp13a2 (ATPase cation transporting 13A2): implicated via orthology, IEA based on ATP13A2 (Hsa)
